Gene list: ZNF354A human tf ARCHS4 coexpression
Species: Homo sapiens
Database: Enrichr library ARCHS4 TFs Coexp
Set type: genes whose expression correlates most with the named gene across public RNA-seq samples
Resource: http://amp.pharm.mssm.edu/archs4

Genes (299):
AASDHPPT, AC003989.4, AC009487.6, AC022182.2, AC097711.1, AC243756.1, ACTR10, ACTRT3, ACVR2A, ADAM1A, AGKP1, ALG1L10P, ALG6, AMN1, ANAPC4, ANKMY2, ANKRD12, ANKRD20A2P, APBB3, ARB2A, ARID4A, ARRDC3, ARSG, ASF1A, ATAD1,
ATF7IP, ATP5F1AP10, ATRX, BCHE, BMS1P10, BOLA2P3, BORA, BRWD1, BTF3L4, C18orf54, C1DP1, CA15P1, CALM2, CBX5P1, CCDC87, CCND2, CCNJ, CCNT2, CCR8, CCT7P2, CD177P1, CDK1, CENPE, CFL1P1, CHRFAM7A,
CIMIP5, CMC1, CNOT7, COPS8, CRB1, CSNK1A1, CTB-20D2.1, CTC-463N11.1, CTD-2666L21.1, CTD-3006G17.2, CXADR, DCP2, DCUN1D1, DDX25, DIABLO, EAF1, EGLN3P1, EID2B, EIF3EP1, ELMOD2, ENAH, ENPP5, ERLEC1P1, ETV1, EXTL2,
FAM114A2, FBXL3, FBXW12, FGF12, FKBP7, FNBP1L, G2E3, GABRB1, GAPDHP55, GAS2L3, GDPD1, GEN1, GET1, GLCCI1, GMNC, GNAI3, GNG2, GRM8, GSPT2, GSTA4, GTF2E1, GTF2IP14, GTF3C3, GUSBP4, HDAC2,
HDAC9, HES6, HIBCH, HMGB1P48, HNRNPLL, HOOK1, HPF1, HSPE1-MOB4, HTR1F, IAH1, IFT88, INA, JPT1, KAT6B, KATNBL1, KBTBD6, KIF20B, KLF7P1, KLHL7, KLHL9, KPNA1, KPNA2, LAMTOR3, LDC1P, LRGUK,
LYSMD1, MAGEB10, METTL14, MIR1915HG, MLLT11, MOB4, MORF4L1, MRPL39, MRPS10, MRPS9, MTCO1P19, MTND1P32, MYO3A, NAA15, NAE1, NAT16, NDUFB5P1, NFYB, NHLH2, NPAT, NR2E3, NREP, NRXN3, NUSAP1, OR7E59P,
ORC2, ORC5, PAIP1, PCDHB10, PCDHGB9P, PDE10A, PFN2, PHOSPHO2, PMS1, POLR3B, PPIAP14, PPIAP20, PPIAP7, PPP1R12BP1, PPP2R5E, PRKRA, PSMD14, PSPHP1, PTBP2, PXYLP1, RAB18, RAB1A, RAB3D, RAB9B, RANBP17,
RANBP6, RAP1GDS1, RBBP4, RBBP4P1, RCHY1, RGS7BP, RNF2, RP11-1070B7.3, RP11-11M20.2, RP11-187C18.3, RP11-19G24.2, RP11-204M4.2, RP11-212D19.5, RP11-22B10.3, RP11-258C19.4, RP11-262H14.11, RP11-268I9.1, RP11-342L8.2, RP11-402G3.4, RP11-411B10.8, RP11-428L21.2, RP11-460N11.2, RP11-678L1.1, RP11-697H10.1, RP11-697N18.3,
RP11-79L9.2, RP11-80H18.3, RP11-844P9.2, RP11-8H2.1, RP11-91P24.1, RP3-454G6.2, RP3-472M2.2, RPL21P54, RPL7P46, RPL9P30, RPSAP43, RRP15, RSPRY1, RTL10, SAR1A, SCOC, SEC14L1P1, SEPTIN7, SGO2, SKA2, SLC10A4, SLC15A5, SLC32A1, SLC35A5, SMIM10L1,
SOX4, SP9, SRGAP2, SRP9, ST8SIA2, ST8SIA4, STMN1, STMP1, STRBP, TAF1A, TAF9BP1, TAS2R4, TBL1XR1, TCF4, THAP12P8, THOC2, TIA1, TLCD5, TLK1, TMEM198, TOPAZ1, TRIM59, TSN, TSTD2, TTK,
UBA6, UBE2D1, UBE2G1, UBE2Q2, UBE2V2, UBE2W, UBLCP1, UBTD2, USP16, VAMP4, VPS13B, VPS35P1, VSTM2A, VTA1, WDR47, WTAP, XRCC6P4, YWHAQ, YWHAZ, ZBTB26, ZC3H6, ZCRB1, ZDHHC13, ZKSCAN5, ZNF117,
ZNF135, ZNF138, ZNF14, ZNF17, ZNF260, ZNF271P, ZNF285BP, ZNF355P, ZNF404, ZNF43, ZNF460, ZNF486, ZNF519, ZNF614, ZNF639, ZNF644, ZNF66, ZNF680, ZNF701, ZNF714, ZNF781, ZNF90P1, ZNF93, ZNF962P
